# Human adenovirus B3 L2 protein III (penton base) (gene: L2)

Organism: Homo sapiens
Source: Enrichr library Virus-Host PPI P-HIPSTer 2020
Set type: human proteins that interact, or are predicted to interact, with a virus or viral protein
Resource: http://phipster.org/

Genes (16):
- YWHAQ (tyrosine 3-monooxygenase/tryptophan 5-monooxygenase activation protein theta)
- CSNK2A1 (casein kinase 2 alpha 1)
- ESR1 (estrogen receptor 1)
- RB1 (RB transcriptional corepressor 1)
- YWHAG (tyrosine 3-monooxygenase/tryptophan 5-monooxygenase activation protein gamma)
- YWHAE (tyrosine 3-monooxygenase/tryptophan 5-monooxygenase activation protein epsilon)
- YWHAB (tyrosine 3-monooxygenase/tryptophan 5-monooxygenase activation protein beta)
- YWHAH (tyrosine 3-monooxygenase/tryptophan 5-monooxygenase activation protein eta)
- YWHAZ (tyrosine 3-monooxygenase/tryptophan 5-monooxygenase activation protein zeta)
- CDK2 (cyclin dependent kinase 2)
- SFN (stratifin)
- RBL2 (RB transcriptional corepressor like 2)
- RBL1 (RB transcriptional corepressor like 1)
- BRCA1 (BRCA1 DNA repair associated)
- ITGA4 (integrin subunit alpha 4)
- GRB2 (growth factor receptor bound protein 2)
